Organism: Homo sapiens
Source: miEAA, isomiRdb Tissue specific mature

microRNAs (86):
- hsa-miR-24-1-5p
- hsa-miR-10526-3p
- hsa-miR-626
- hsa-miR-635
- hsa-miR-646
- hsa-miR-552-3p
- hsa-miR-422a
- hsa-miR-328-3p
- hsa-miR-323a-5p
- hsa-miR-24-3p
- hsa-miR-644a
- hsa-miR-6129
- hsa-miR-588
- hsa-miR-125a-5p
- hsa-miR-604
- hsa-miR-568
- hsa-let-7e-5p
- hsa-miR-596
- hsa-miR-3918
- hsa-miR-504-5p
- hsa-miR-331-5p
- hsa-let-7a-5p
- hsa-miR-30d-3p
- hsa-miR-633
- hsa-miR-580-3p
- hsa-miR-654-5p
- hsa-miR-497-5p
- hsa-miR-620
- hsa-miR-647
- hsa-miR-634
- hsa-miR-147a
- hsa-miR-575
- hsa-miR-631
- hsa-miR-143-5p
- hsa-miR-300
- hsa-miR-586
- hsa-miR-380-5p
- hsa-miR-125b-5p
- hsa-miR-23b-3p
- hsa-miR-548a-3p
- hsa-miR-30e-5p
- hsa-miR-29a-3p
- hsa-miR-567
- hsa-miR-581
- hsa-miR-650
- hsa-miR-508-5p
- hsa-miR-891b
- hsa-miR-324-3p
- hsa-let-7f-5p
- hsa-miR-613
- hsa-miR-27b-5p
- hsa-miR-600
- hsa-miR-506-3p
- hsa-miR-4510
- hsa-miR-513a-3p
- hsa-miR-671-3p
- hsa-miR-571
- hsa-miR-885-3p
- hsa-miR-3610
- hsa-miR-30c-2-3p
- hsa-miR-892b
- hsa-miR-591
- hsa-miR-361-5p
- hsa-miR-641
- hsa-miR-544a
- hsa-miR-645
- hsa-miR-29c-3p
- hsa-miR-323b-5p
- hsa-miR-562
- hsa-miR-564
- hsa-miR-615-5p
- hsa-miR-598-3p
- hsa-miR-10400-5p
- hsa-miR-649
- hsa-miR-4496
- hsa-miR-569
- hsa-miR-632
- hsa-miR-6762-5p
- hsa-miR-23b-5p
- hsa-miR-27b-3p
- hsa-miR-573
- hsa-miR-602
- hsa-miR-601
- hsa-miR-610
- hsa-miR-603
- hsa-miR-450b-5p

microRNA set: parathyroid specific
